Organism: Mus musculus
Source: Gene Ontology annotations
Aspect: molecular function
Evidence codes: IBA biological aspect of ancestor; IDA direct assay; IEA electronic annotation; IMP mutant phenotype; ISO sequence orthology

Genes annotated directly (2):
- Hmbs: enables, ISO
- Uros: contributes to, ISO; IEA | enables, IDA PMID:16314073; IMP (part of heme A biosynthetic process) PMID:16532394; IMP (part of heme B biosynthetic process) PMID:16532394; IDA PMID:7607680; 3 more

GO term: uroporphyrinogen-III synthase activity
Catalysis of the reaction: hydroxymethylbilane = H2O + uroporphyrinogen III.
Identifier: GO:0004852
Parent terms: is a hydro-lyase activity
